Organism: Caenorhabditis elegans
Source: WormEnrichr library GO Biological Process AutoRIF
Set type: genes linked to the term through PubMed papers that mention both

Genes (14):
- cgh-1 (ATP-dependent RNA helicase cgh-1)
- daf-16 (Forkhead box protein O)
- drh-3 (Helicase ATP-binding domain-containing protein)
- ego-1 (RNA-directed RNA polymerase)
- hsp-16.2 (Heat shock protein hsp-16.2;SHSP domain-containing protein)
- ncbp-2 (Nuclear cap-binding protein subunit 2)
- nrde-3 (Nuclear RNAi defective-3 protein)
- puf-8 (PUM-HD domain-containing protein)
- ref-2 (Zinc finger transcription factor ref-2)
- sfa-1 (Branchpoint-bridging protein)
- sod-3 (Superoxide dismutase)
- tcer-1 (Transcription elongation regulator 1;WW domain-containing protein)
- tra-2 (Sex-determining transformer protein 2)
- unc-75 (RRM domain-containing protein)

Set: mRNA export from nucleus (GO:0006406)
